ZNF484 (zinc finger protein 484)
Homo sapiens, ChEA3 tissue library, adipose

Content: genes co-expressed with the factor in samples of this tissue

Co-expressed genes (300):
ERCC6L2, BIRC6, RLIM, ZBED6, ZNF81, OTULIN, KDM5A, DMXL1, KIAA0825, SPG11, CPLANE1, ZNF805, HECTD1, ZNF644, TOGARAM1, SETX, APLF, CEP350, TOR1AIP2, TASOR2, TMPPE, ATAD2B, MED13, DNM1P47, PUS7L,
ZNF460, EXOC8, ARHGAP5, RIF1, CCDC7, TRPM7, INVS, CLOCK, N4BP2, USP45, UTP20, RANBP2, MTAP, BLTP3B, BRWD1, NBEAL1, DIP2B, ZNF586, ZNF451, RALGAPA1P1, SRFBP1, WDFY3, ATM, PCDHGB8P, PRDM5,
ZNF800, MIB1, ZNF407, RP11-288K12.1, UBE3A, RP11-453N18.1, ZNF35, REST, KLHL11, ZDBF2, MDN1, FAM151B, UBR5, ZNF808, USP38, USP9X, UBR1, TRIP12, NF1, VPS13C, PLCG2, ABCA1, TMEM14EP, RELL1, DYNC2H1,
ZNF782, RBM15, POFUT3, ZNF587B, MRPS30, ARFGEF2, ZNF772, SYDE2, ATL3, NUFIP2, AFF4, REV3L, GAPVD1, TMEM33, TAS2R64P, BACH1, AC002543.2, MCPH1, ZNF708, ZNF442, DDHD1, CHD9, RLF, KIAA0586, ALMS1,
TAF2, TTC21B, BDP1, DNAJC13, USP34, PPP6R3, ZNF236, GALK2, G3BP1, RP11-526D8.11, RIMBP3C, BTBD18, TAS2R30, GPATCH2L, RP11-216N14.7, ZNF17, PCNX1, TAS2R31, ZNF776, PHACTR2, ZNF417, DHX8, PHF20L1, SLC38A9, TIGD1,
FNDC3B, VPS13A, PSMD10P1, PRDX3P4, RAD51B, ZNF480, RAPGEF6, ZZZ3, HEATR1, SBNO1, AC092881.1, PPP2R3A, DIS3, PCDHGB9P, MFAP3, ZNF543, NPAT, ADAM17, DDX18P1, TEX10, DNAH14, WASHC4, VCPIP1, CFL1P1, RBM12,
TAS2R19, LTN1, SMG1P3, PDE12, PTPRG, DENND4C, TATDN2P2, TET1, DNAJC16, MSH6, ZNF141, MKLN1, IL1RAP, PPM1D, SLC22A25, ICE1, HELZ, AL109923.1, ARFGEF1, SRD5A1, BORCS5, FBXL4, DST, LCORL, XPO4,
NAA25, ZNF292, RP11-749H20.3, MPHOSPH9, TRAF6, RP11-9J18.1, JMJD1C, CCDC169, PTAR1, VPS13D, RP11-568G11.4, ZNF699, ANKRD26, RALGAPA1, TGS1, RANBP17, RP11-578F21.1, PRKCE, FANCM, ZBTB24, OSBPL10, POGK, DOCK7, USP32, SPATA1,
FAT1, MCM9, RBM12B, SMG1P5, B3GALNT2, ZKSCAN5, SMG1P1, UBE3D, AC096921.2, ADAM32, INSYN2A, THADA, NBAS, ZC3H12C, AL356053.1, SKIC3, CLTC, ZNF91, HERC1, FNDC3A, KIAA1586, ZNF124, CYP20A1, AC096949.1, RIMKLBP2,
RP11-16E23.4, PGBD2, RP11-631M21.7, RP11-397P13.6, RPL12P24, RP11-157K17.5, CCNT1, TEX35, APC, KDM4C, AVL9, USP46, ZNF148, TNKS, ZBTB38, RP11-176H8.1, SPICE1, PDS5A, SNRPGP18, ZRANB3, LIG3, BRAF, SLC35F5, CAMSAP2, TMED8,
LRRC58, NUP155, RP4-814D15.1, BLTP1, PCDHGA8, ZNF626, ITPR2, ACAP2, MLH3, ZNF555, AC073052.1, FCRL5, ZNF286A, DDX6, RP11-646I6.3, RP11-406H23.5, SPATA31G1, RP11-767L7.1, TAS2R43, UGGT2, TUT7, ZNF106, CDK6, ZNF394, TCP11L1,
ATG2B, USP37, RP11-272L13.4, ATP11B, VPS8, INTS2, KIDINS220, RP11-532F6.2, RP11-420K10.1, ZNF233, ZMYM4, TECRL, DSEL, SCLT1, CHD1, TBL1XR1, CSTPP1, TAS2R13, ANAPC1, PLLP, CHP2, ZNF654, PRKDC, MED17, ANKRD17
